# TC-71

Organism: Homo sapiens
Source: Harmonizome dataset COSMIC Cell Line Gene Mutation Profiles
Set type: cell line
Association: gene-cell line associations by mutation of gene in cell line
Measurement: gene mutation by data aggregation

Genes (412):
AADACL3, ABCA1, ABCA7, ABCA9, ABCB8, ABCC6, ACTBL2, ADAM29, ADAM7, ADAMTS13, ADAMTS5, ADAMTSL2, ADCY3, ADD2, AFG2A, AGAP2, AMOT, AMPD1, ANGPT1, APOBR, ARID1A, ASB6, ATAD2, ATG4B, ATP13A2,
ATP2C1, B4GALT3, BAAT, BBS9, BIN1, BSCL2, C7, CACNA1A, CACNA1B, CAD, CALHM4, CASQ2, CCBE1, CCDC141, CD14, CD300C, CDC16, CDH1, CDK20, CDKAL1, CFAP46, CFB, CHRNA7, CILP, CILP2,
CLEC7A, CLGN, CMTM6, CNGB1, CNN1, CNTNAP3B, COL12A1, COL20A1, COL4A3, COL4A4, COL6A2, CPA6, CR1, CRTAC1, CRTC3, CSPP1, CTNNA1, CUL7, CYP21A2, CYP2A13, DBT, DCTN2, DDHD2, DDI2, DGCR8,
DHX16, DHX9, DIP2A, DLGAP3, DMD, DNAH14, DNAH17, DNAH6, DOCK2, DOCK6, DOK2, DOK4, DPPA4, DPYSL5, DUS3L, DUSP26, EDC3, EFHB, EIF2AK3, EMB, ENPP4, EPB41L1, EPHA4, EPRS1, ERBB4,
ERCC8, ERICH6B, ERLIN2, EVC2, EVI5, EXOC6, F5, F7, FAM135B, FAM13B, FAM193A, FAM20B, FBXW9, FGD5, FHOD3, FIBCD1, FKBP9, FLG, FLG2, FMN1, FN1, FNTA, FUBP3, FUT5, FZR1,
GABRG3, GABRR1, GALNT3, GDPD5, GGA3, GK5, GNB2, GNL3, GPR155, GPRIN2, GRIN3A, GTF3C5, H2BC5, H3C1, HDAC9, HECA, HELZ2, HLA-A, HLA-DQB1, HLA-DRB5, HMCN1, HOXA13, HOXB1, HTR1B, HTR5A,
IFNG, IGF2BP2, IGSF10, IHO1, IL1A, IL25, IMMP2L, IMPDH2, INO80E, INPP4A, INPP4B, INPP5J, ITGA3, ITPR2, KAT8, KBTBD8, KCNAB2, KCTD18, KDM5B, KDM5D, KHNYN, KIAA1217, KIAA1586, KIAA1671, KIF12,
KLHL22, KMT2C, KMT2D, KNDC1, KRT8P11, LETMD1, LGR6, LIMCH1, LIN7A, LOXHD1, LOXL3, LPIN2, LRGUK, LRIG3, LRIT2, LRP1B, LRRC55, LYST, MAN1B1, MAP3K2, MAP3K21, MAPK8IP3, MARCHF6, MAST3, MBD5,
MDH1B, MED13L, MED7, MEGF8, MEPCE, MICAL1, MIGA1, MOB3A, MROH2B, MTERF1, MTX3, MUC4, MYBBP1A, MYH14, MYLK2, MYO19, MYO1A, MYO7A, NAE1, NAGLU, NAPEPLD, NBEA, NBPF20, NCAN, NCAPD3,
NCSTN, NDUFB8, NEB, NEU2, NF1, NFE2L2, NIN, NIPAL4, NLRP8, NPHP4, NR1I2, NRG2, NUCB1, NUP37, NUP98, OBSCN, OC90, OR14I1, OR2A12, OR2AT4, OR2C3, OR2G6, OR2T6, OR4F15, OR51M1,
OR56B1, OR5J2, ORC3, OTOGL, PAICS, PALM3, PANK1, PANK4, PAQR8, PARP4, PASD1, PAX6, PCDH17, PCDHB15, PCDHG@, PCDHGA1, PCDHGA2, PCLO, PCMTD1, PDE1C, PDE4D, PDE4DIP, PDE6C, PDF, PDLIM4,
PDLIM7, PDX1, PHC3, PIWIL3, PKHD1, PKHD1L1, PLCE1, PLEKHA5, PLVAP, POM121L12, POMT1, POTEH, POU5F2, PRAMEF11, PRDM10, PREX2, PRPH, PRR21, PRSS22, PSG3, PYROXD1, RAB11FIP4, RABL2A, RALYL, RANBP2,
RBM39, RBP3, RELB, RGL3, RGS5, RIF1, RIMS1, RNF14, RNF183, RNF213, RNFT1, RPL22L1, RPP40, RPS6KA1, SALL4, SAMD14, SARAF, SAXO6, SDR16C5, SERPINA2, SERPINB2, SERPINC1, SETD1A, SEZ6L, SFI1,
SH2B1, SIGLEC1, SLC24A4, SLC25A30, SLC27A3, SLC2A10, SLC44A3, SLC4A4, SMARCAD1, SMARCB1, SMCHD1, SOCS3, SORT1, SPAG9, SPATS2L, SPTBN4, SRGAP2, SRP9P1, SSTR4, STATH, SVEP1, SYNE1, TACR3, TADA3, TANC1,
TAS1R1, TBC1D22B, TBCD, TCP1, TECPR2, THAP3, TLR9, TMEM106C, TMEM231, TMEM38B, TNFRSF10B, TNRC6C, TP53, TP53BP1, TP53TG1, TPBG, TPTE, TRAF6, TRANK1, TREM1, TRNAU1AP, TRPC4AP, TRPC5, TRPM1, TSC22D2,
TTC12, TTN, TUBGCP4, TUBGCP6, UBAC1, UBASH3A, UBXN6, UCHL3, UHRF1, UQCRC2, USH2A, USP35, USP8, WASHC2A, WDR12, WDR3, WWC3, XKR8, ZFHX3, ZFHX4, ZMYM2, ZNF169, ZNF225, ZNF250, ZNF280B,
ZNF462, ZNF546, ZNF598, ZNF620, ZNF687, ZNF700, ZNF703, ZNF74, ZNF775, ZNF830, ZP2, ZXDA
